# spermatogenic failure 64

Organism: Xenopus tropicalis
Source: Alliance of Genome Resources disease annotations
Evidence codes: IEA electronic annotation

A spermatogenic failure characterized by male infertility due to oligoasthenoteratozoospermia or nonobstructive azoospermia that has material basis in homozygous or compound heterozygous mutation in the FBXO43 gene on chromosome 8q22.2.

Associated genes (1):
- fbxo43 (F-box protein 43): implicated via orthology, IEA based on FBXO43 (Hsa)

Identifier: DOID:0112353
Synonyms: SPGF64
Parent terms: is a autosomal recessive disease; is a spermatogenic failure
